Relations of Homo sapiens ASB18 in curated interaction databases, through Pathway Commons

ASB18 interacts with ABLIM1 (BioGRID) [PMID 24337577]; AKR1B1 (BioGRID) [PMID 24337577]; ASS1 (BioGRID) [PMID 24337577]; BCLAF1 (BioGRID) [PMID 24337577]; CUL5 (BioGRID) [PMID 24337577]; DHRS2 (BioGRID) [PMID 24337577]; ELOB (BioGRID) [PMID 24337577]; ELOC (BioGRID) [PMID 24337577]; ERH (BioGRID) [PMID 24337577]; HNRNPH1 (BioGRID) [PMID 26760575]; NME1 (BioGRID) [PMID 24337577]; NONO (BioGRID) [PMID 24337577]; PGAM5 (BioGRID) [PMID 24337577]; PRKAG1 (BioGRID) [PMID 31900314]; PRPS1 (BioGRID) [PMID 24337577]; PRPSAP1 (BioGRID) [PMID 24337577]; RBM6 (BioGRID) [PMID 24337577]; RNF123 (BioGRID) [PMID 29676528]; RPL15 (BioGRID) [PMID 24337577]; SFPQ (BioGRID) [PMID 24337577]; SLC25A5 (BioGRID) [PMID 24337577]; SLC25A6 (BioGRID) [PMID 24337577]; SRSF6 (BioGRID) [PMID 24337577]; TFG (BioGRID) [PMID 24337577]; THRAP3 (BioGRID) [PMID 24337577].
ASB18 interacts with TUBB3 (BioGRID) [PMID 24337577].